pharynx squamous cell carcinoma
Rattus norvegicus, Alliance of Genome Resources disease annotations

A pharynx cancer that has material basis in squamous cells.

Identifier: DOID:0050921
Synonyms: pharyngeal squamous cell carcinoma
Parent terms: is a pharynx cancer; is a squamous cell carcinoma
Child terms with annotated genes: tonsil squamous cell carcinoma (1)
Evidence codes: IEA electronic annotation

Associated genes (2):
- Clptm1l (CLPTM1-like): implicated via orthology, IEA based on CLPTM1L (Hsa)
- Cttn (cortactin): implicated via orthology, IEA based on CTTN (Hsa)

Further genes annotated to more specific terms (1):
Fgfr3
